Organism: Sus scrofa
Source: Gene Ontology annotations
Aspect: biological process
Evidence codes: IBA biological aspect of ancestor; IEA electronic annotation

Genes annotated directly (5):
- DENND3 (DENN domain containing 3): involved in, IBA
- DENND4A (DENN domain containing 4A): involved in, IBA
- DENND4B (DENN domain containing 4B): involved in, IBA; IEA
- DENND4C (DENN domain containing 4C): involved in, IBA
- SGSM3 (small G protein signaling modulator 3): involved in, IEA

GO term: regulation of Rab protein signal transduction
Any process that modulates the frequency, rate or extent of Rab protein signal transduction.
Identifier: GO:0032483
Parent terms: is a regulation of small GTPase mediated signal transduction
Regulates: regulates Rab protein signal transduction
